Organism: Caenorhabditis elegans
Source: WormBase phenotype annotations

Genes whose perturbation gives this phenotype (1):
- spe-39 (Spermatogenesis-defective protein 39): (allele) WBPaper00032464

Further genes annotated to more specific terms (48):
- 21ur-15445 (ncRNA)
- acaa-2 (3-ketoacyl-CoA thiolase, mitochondrial)
- aexr-2 (G-protein coupled receptors family 1 profile domain-containing protein)
- age-1 (Phosphatidylinositol 3-kinase age-1)
- C02C6.16
- cdc-42 (Cell division control protein 42 homolog)
- ceh-34 (Homeobox protein ceh-34)
- clh-5 (Chloride channel protein)
- cup-1
- cup-11
- cup-2 (Derlin-1)
- cup-3
- cup-4 (Acetylcholine receptor-like protein cup-4)
- cup-5 (Polycystin cation channel PKD1/PKD2 domain-containing protein)
- cup-8
- cup-9
- daf-16 (Forkhead box protein O)
- del-6 (Amiloride-sensitive sodium channel)
- dyn-1 (Dynamin)
- eea-1 (FYVE-type domain-containing protein)
- F53A2.9 (F-box associated domain-containing protein)
- gid-7 (CTLH domain-containing protein;WD_REPEATS_REGION domain-containing protein)
- hsf-1 (Heat shock transcription factor hsf-1)
- lgc-26 (Acetylcholine receptor-like protein cup-4)
- mca-3 (Calcium-transporting ATPase)
- mtm-3 (Phosphatidylinositol-3,5-bisphosphate 3-phosphatase MTMR3)
- mtm-6 (Phosphatidylinositol-3,5-bisphosphate 3-phosphatase MTMR6;phosphatidylinositol-3,5-bisphosphate 3-phosphatase)
- mtm-9 (Myotubularin-related protein 9)
- par-3 (PDZ domain-containing protein;Partitioning defective protein 3)
- par-6 (Partitioning defective protein 6)
- R13A5.15 (Serpentine receptor class gamma)
- rab-5 (small monomeric GTPase)
- rabs-5 (FYVE-type domain-containing protein)
- rme-1 (Dynamin-type G domain-containing protein)
- rme-4 (UDENN domain-containing protein)
- sec-5 (Exocyst complex component 2)
- sec-8 (Exocyst complex component 4)
- unc-108 (Ras-related protein Rab-2)
- unc-13 (Phorbol ester/diacylglycerol-binding protein unc-13;Protein kinase C)
- unc-31 (Calcium-dependent secretion activator)
- vps-18 (Vacuolar protein sorting-associated protein 18 homolog)
- vps-34 (Phosphatidylinositol 3-kinase catalytic subunit type 3)
- vps-45 (Vacuolar protein sorting-associated protein 45)
- vps-54 (Vacuolar protein sorting-associated protein 54)
- wdfy-2 (WD repeat and FYVE domain-containing protein 2)
- Y67D8C.24
- Y67D8C.25
- Y67D8C.26

Phenotype: coelomocyte physiology variant
Animals exhibit variations in any physical or chemical process required for the coelomocyte to carry out its normal functions or activities, compared to control animals.
Identifier: WBPhenotype:0001423
Parent terms: is a cell physiology phenotype; is a coelomic system physiology variant
Child terms with annotated genes: coelomocyte endocytosis defective (47); coelomocyte uptake increased (2)
